TG(22:0/20:5(5Z,8Z,11Z,14Z,17Z)/18:2(9Z,12Z))
Homo sapiens, Harmonizome dataset HMDB Metabolites of Enzymes

Link: http://www.hmdb.ca/metabolites/HMDB46916
Set type: metabolite
Association: protein-metabolite associations by manual literature curation
Measurement: association by literature curation

Genes (34):
- APOA1 (apolipoprotein A1)
- APOA4 (apolipoprotein A4)
- APOA5 (apolipoprotein A5)
- APOB (apolipoprotein B)
- APOC3 (apolipoprotein C3)
- APOE (apolipoprotein E)
- CD36 (CD36 molecule (CD36 blood group))
- CEL (carboxyl ester lipase)
- CES1 (carboxylesterase 1)
- CETP (cholesteryl ester transfer protein)
- CPT1A (carnitine palmitoyltransferase 1A)
- CPT1B (carnitine palmitoyltransferase 1B)
- CPT2 (carnitine palmitoyltransferase 2)
- DGAT1 (diacylglycerol O-acyltransferase 1)
- DGAT2 (diacylglycerol O-acyltransferase 2)
- LIPA (lipase A, lysosomal acid type)
- LIPC (lipase C, hepatic type)
- LIPE (lipase E, hormone sensitive type)
- LIPF (lipase F, gastric type)
- LIPG (lipase G, endothelial type)
- LPL (lipoprotein lipase)
- MGLL (monoglyceride lipase)
- MOGAT1 (monoacylglycerol O-acyltransferase 1)
- MOGAT2 (monoacylglycerol O-acyltransferase 2)
- MOGAT3 (monoacylglycerol O-acyltransferase 3)
- MTTP (microsomal triglyceride transfer protein)
- P4HB (prolyl 4-hydroxylase subunit beta)
- PLB1 (phospholipase B1)
- PNLIP (pancreatic lipase)
- PNLIPRP1 (pancreatic lipase related protein 1)
- PNLIPRP2 (pancreatic lipase related protein 2 (gene/pseudogene))
- PNPLA3 (patatin like domain 3, 1-acylglycerol-3-phosphate O-acyltransferase)
- PNPLA4 (patatin like domain 4, phospholipase and triacylglycerol lipase)
- SLC27A1 (solute carrier family 27 member 1)
